Organism: Mus musculus
Source: miEAA, miRTarBase mature

microRNAs (8):
- mmu-miR-466m-3p
- mmu-miR-362-3p
- mmu-miR-342-3p
- mmu-miR-466f-3p
- mmu-miR-329-3p
- mmu-miR-466i-3p
- mmu-miR-466o-3p
- mmu-miR-377-3p

microRNA set: 2022-09-11 00:00:00
